Organism: Rattus norvegicus
Source: Alliance of Genome Resources disease annotations
Evidence codes: IEA electronic annotation

Associated genes (1):
- Tmem216 (transmembrane protein 216): implicated via orthology, IEA based on TMEM216 (Hsa)

Disease: retinitis pigmentosa 98
A retinitis pigmentosa characterized by onset of night blindness in early childhood, with gradual loss of peripheral vision and later of central vision that has material basis in homozygous or compound heterozygous mutation in the TMEM216 gene on chromosome 11q12.
Identifier: DOID:0061109
Synonyms: RP98
Parent terms: is a autosomal recessive disease; is a retinitis pigmentosa
